Organism: Dictyostelium discoideum
Source: Gene Ontology annotations
Aspect: molecular function
Evidence codes: IBA biological aspect of ancestor; IDA direct assay; IEA electronic annotation; ISS sequence or structural similarity

Genes annotated directly (10):
- DDB_G0274301: enables, IBA; IEA
- DDB_G0274527 (COBW domain-containing protein): enables, ISS
- DDB_G0276395: enables, IDA (has input arfA) PMID:20062541
- DDB_G0279823 (hypothetical protein): enables, IBA; IEA
- dlpB (dynamin like protein): enables, IBA; IEA
- dymA (dynamin like protein): enables, IDA PMID:11823417; IEA; IBA
- gpn2: enables, ISS; IBA
- gpn3: enables, ISS; IBA
- srp54 (signal recognition particle 54 kDa subunit): contributes to, IBA | enables, IEA; ISS
- tubA (alpha tubulin): enables, ISS

Genes annotated directly: enables, IEA; IBA (116):
- arfrp1 (ADP-ribosylation factor-like protein)
- cinC (elongation factor 2)
- cpras1
- cpras2
- DDB_G0270932
- DDB_G0271248 (hypothetical protein)
- DDB_G0276007
- DDB_G0276121 (hypothetical protein)
- DDB_G0280437
- DDB_G0281639 (GTP-binding protein)
- DDB_G0282647 (hypothetical protein)
- DDB_G0282653
- DDB_G0286513
- DDB_G0290827
- DDB_G0293786
- DDB_G0294292
- DDB_G0294569
- DDB_G0294577
- DDB_G0294583
- dlpA (dynamin like protein)
- dlpC (dynamin like protein)
- dymB (dynamin B)
- efaAII (elongation factor 1 alpha)
- eftud1 (band 7 family protein)
- eftud2 (U5 small nuclear ribonucleoprotein subunit)
- elp (elongation factor 2-like protein)
- eRF3 (hypothetical protein)
- fszA (mitochondrial cell division protein)
- fszB (mitochondrial cell division protein)
- gemA
- gfm2 (mitochondrial translation elongation factor G)
- gnl1 (guanine nucleotide binding protein 1)
- gtpbp5 (GTP-binding protein 5)
- HBS1 (hypothetical protein)
- rab11A
- rab11B
- rab11C
- rab1A
- rab1B
- rab1C
- rab1D
- rab1E
- rab21
- rab24
- rab2B
- rab32A
- rab32B
- rab32C
- rab32D
- rab4
- rab5A
- rab5B
- rab6
- rab8A
- rab8B
- rabA
- rabC
- rabF1-1
- rabF1-2
- rabG1
- rabG2
- rabH
- rabJ
- rabO
- rabP
- rabQ
- rabR
- rabS
- rabT1
- rabT2
- rabU
- rabV
- rabW
- rabX
- rabY
- rabZ
- rac1A
- rac1B
- rac1C
- racA
- racB
- racC
- racD
- racE
- racF1
- racF2
- racG
- racH
- racI
- racJ
- racL
- racM
- racN
- racO
- racP
- racQ
- ranA (GTP-binding nuclear protein Ran)
- ranB (GTP-binding nuclear protein Ran)
- rasB
- rasC
- rasD
- rasG
- rsmA
- rsmB
- rsmD
- rsmE-1
- rsmE-2
- rsmF
- rsmG
- rsmH
- rsmJ
- rsmK
- rsmM
- rsmN
- spg1
- srpR (signal recognition particle receptor alpha subunit)

Genes annotated directly: enables, IEA (62):
DDB_G0268824, arrF, rabM, gtpbp3, DDB_G0278119, arrB, DDB_G0280289, gpaA, DDB_G0282233, DDB_G0292332, DDB_G0270386, DDB_G0275751, arl5, gpaB, rabK1, arrL, arrJ, rabN2, DDB_G0283773, arl1, arrH, arrK, gpaJ, guf1, arrE,
gpaF, DDB_G0287061, DDB_G0289317, DDB_G0279451, spnA, gtpbp1, arrD, tubB, gpaD, arrA, rabK2, DDB_G0287207, DDB_G0282605, gbqA, gpaI, DDB_G0284527, gpaH, arl8, arl2, DDB_G0277329, rabL, DDB_G0278443, DDB_G0271844, gpaG, gpaE,
DDB_G0276227, comB, rab7B, arrC, DDB_G0276985, gpaK, rabK3, DDB_G0294571, rsmC, gpaL, gpaC, rabN1

Genes annotated directly: enables, IBA (10):
bms1l, DDB_G0268990, DDB_G0272953, DDB_G0278267, DDB_G0278331, DDB_G0286641, gtpA, nog1, ragA, ragC

Genes annotated directly: enables, IEA; ISS; IBA (20):
efaAI efbA gfm1 gpn1 rab14 rab18 rab2A rapA rapB rapC rasS rasU rasV rasW rasX rasY rasZ rheb sarA sarB

Genes annotated directly: enables, IEA; ISS (5):
- arfA (ADP-ribosylation factor)
- eif2G (translation initiation factor 2 gamma)
- eIF5b (eukaryotic translation initiation factor 5B)
- rab7A
- tufM (elongation factor Tu domain-containing protein)

GO term: GTPase activity
Catalysis of the reaction: GTP + H2O = GDP + H+ + phosphate.
Identifier: GO:0003924
Parent terms: is a ribonucleoside triphosphate phosphatase activity
Child terms with annotated genes: G protein activity (58)
